Organism: Homo sapiens
Source: Enrichr library ARCHS4 TFs Coexp
Set type: genes whose expression correlates most with the named gene across public RNA-seq samples
Resource: http://amp.pharm.mssm.edu/archs4

Genes (299):
PBRM1, ENTREP3, ANKHD1, ASH1L, SRCAP, TRAPPC10, CHERP, RPL12P24, CHD3, SPEN, HIVEP2, TNRC6A, USP7, TAF1, WAC, IL17C, MED12, BDP1, NPEPPS, DDX42, ILF3, RPRD2, PRRC2B, NUFIP2, MACF1,
HELZ, CNOT1, NUMA1, MED13L, SLCO3A1, PABPN1, KHSRP, RALGAPB, UBR5, ZNF484, BRD1, FOXK2, SFSWAP, ZKSCAN8, ARID1B, UNC79, TAF15, PRR36, TRRAP, NUP153, DDX10P1, MKI67, CELF1, RBM25, RBM17P2,
NUS1P2, KDM5C, SIN3A, KMT2C, LARP1, SF1, PRR14L, HNRNPUL1, RP11-138C24.2, SETD2, CCNK, SMARCA2, SMG6, SRRM1, HUWE1, PRPF8, KAT6A, POM121C, BRWD3, ZSCAN29, ATN1, GGA3, ZNF142, WDR26, MTHFSD,
FUS, C2CD5, KMT2A, SF3A1, AC005779.2, KRT17P7, RP11-43D4.2, USP36, NFATC2IP, RP11-46A10.6, CHD4, RP11-280O24.3, MAPK8IP3, CREBBP, SCAF4, ZNF609, SLC35E2B, TICRR, USP24, ASXL1, TCF20, NBPF19, MLLT6, ATXN2L, ZMIZ2,
GOLGA8B, MT-ND5, NPIPA1, HNRNPU, DIDO1, PHF12, SYNRG, STK35, GTPBP1, CCDC88C, PPP4R3A, ARID1A, LENG8, DENND11, KDM4B, RP13-638C3.6, NIPBL, LMTK2, PRRC2C, HNRNPA3, SREK1, ZNF236, DDX17, ZBTB40, ATXN1L,
SMARCC1, FLRT3, CIC, SCAF8, POLR2A, MTCL2, FOXJ3, OGT, KATNAL2, SNRNP200, SRSF11, BAZ2A, PCDHGA3, ZZEF1, RP11-1212A22.1, COBL, ZNF777, CHD1, BCOR, DNM1L, SAFB2, ATP11A, ANKRD11, PRR12, SMCR8,
CNTNAP3, ARHGAP40, POGZ, ZNF592, SYNE2, NSD2, NSD3, PCNT, FAM193A, ZCCHC14, PLCG1, AC016700.4, HCFC1, SIK3, DDX23, CNOT3, SMARCD1, MECP2, MSI2, ARL17A, AFF1, NPIPB3, MRPL37P1, PDPR, SUGP2,
DDX39B, AKAP17A, WNK1, KMT2B, HECTD4, UBAP2L, SMARCC2, TCF7, KRT17P5, FNBP4, SFPQ, MACROD2, KANSL1, ETS1, NR2C2, KHDC4, SKI, ZNF318, SARM1, CTCF, ZNF512B, ACIN1, NCOR1, RP1-7G5.5, AGO2,
NCOR2, PRDM2, MYCBP2, RP11-686D22.10, UBAP1L, WASH5P, POM121, BNIP3P13, ING2, HNRNPD, SFT2D2, NPIPB5, EP400, ARPP21, PATL1, SETD1B, MICAL3, DIS3L2, KDM3B, LEF1, UTRN, BRPF3, HTT, TPR, MTA1,
NSD1, SOS1, HDAC1P2, SLC37A3, GLYR1, AC138969.4, KDM2A, CHD8, UBR4, MDC1, MAST2, HOXA4, GATAD2B, CHD2, BRD2, YLPM1, SLX4, SETD1A, FOXN3, TET3, ADGRL1, OSBP, SETD5, RP11-73M18.11, CDC42BPG,
SMG1, PIP5K1A, THSD7A, ZNF519, CABIN1, BPTF, ASXL2, EP300, RP11-274B21.1, MYSM1, GOLGA8A, ATXN7L1, UBXN7, NFAT5, SUPT6H, ZBTB21, GBF1, HERC2, ATCAY, RBBP6, TNPO2, POU2F1, MAML1, CPSF7, SNRNP27,
TADA2B, MEF2D, UBN2, JMJD1C, TLK2, PRRC2A, MT-ND2, MARF1, RBM33, RERE, BRAF, PLAGL2, SOCS7, RBM17P3, SMC1A, CDK12, KMT2D, BCORL1, BRD4, PNN, SON, SPAG9, NCOA6, SYNGAP1

Set: GPATCH8 human tf ARCHS4 coexpression
